proton binding
Rattus norvegicus, Gene Ontology annotations

Binding to proton.

Identifier: GO:1901691
Synonyms: hydrogen ion binding
Parent terms: is a cation binding
Aspect: molecular function
Evidence codes: IDA direct assay; ISS sequence or structural similarity; NAS non-traceable author statement

Complexes and other annotated entities (5):
- NMDA receptor complex, GluN1-GluN2A: enables, IDA PMID:18184566
- NMDA receptor complex, GluN1-GluN2A-GluN2B: enables, ISS
- NMDA receptor complex, GluN1-GluN2B: enables, NAS PMID:19793963
- NMDA receptor complex, GluN1-GluN2C: enables, IDA PMID:18184566
- NMDA receptor complex, GluN1-GluN2D: enables, IDA PMID:18184566
